Organism: Mus musculus
Source: miEAA, miRWalk GO mature

microRNAs (6):
mmu-miR-9-5p mmu-miR-149-5p mmu-miR-340-5p mmu-miR-758-3p mmu-miR-17-5p mmu-miR-362-5p

microRNA set: GO0031639 plasminogen activation
